# Body mass index (BMI) 23104 raw

Organism: Homo sapiens
Source: Enrichr library UK Biobank GWAS v1
Set type: genes mapped to variants associated with a trait
Resource: https://www.ukbiobank.ac.uk/tag/gwas/

Genes (567):
CHTF8, GPR26, TRPM3, PPP2R3A, PSMD9, BRINP3, EPB41L4B, MED23, STX1B, N4BP2L2, GYPA, NKAIN2, NTNG1, ZNHIT3, IPO9, PHACTR1, GPR101, GNAT2, HACE1, MMS22L, GTF3A, STK35, GADD45G, MSI2, HTR1A,
OPTC, KLF7, ZFHX3, SNX19, ADGRL2, TCF7L2, PKHD1, UBE3D, SOX6, NRXN1, TM6SF2, SEL1L, CDH13, RBMS1, GGNBP2, SLC2A2, KCNK3, FOXO3, IGLON5, BLK, GPC6, SPTBN2, ELAVL4, ARIH2, MAN1A1,
PARD3B, PEPD, WNK1, ALKAL2, CSMD2, NCOR1, BRK1, RSU1, MSANTD1, BMP2, CLVS1, CXXC5, MEX3A, HLA-G, PHC2, GSK3B, SLC8A1, RASA2, MED27, RPS6KA5, MED13L, PTOV1, RALYL, AARS1, H4C3,
TLR4, UNCX, TEX10, SSBP2, FOXP2, ZFP64, ITIH3, GRIA1, SGO1, CRIM1, STXBP6, PRRG3, CDH11, CDK11B, GABPB2, PROS1, PPFIA3, WBP2, CDIN1, SPATA19, KCNB2, YEATS2, TOPAZ1, SOX2, MAD1L1,
TMEM161B, BRSK2, GFRA2, CRTAC1, EFNA5, TNRC6B, CASK, MAP2K3, DPYD, CCNH, UBN1, NFAT5, MAP6D1, RRAGD, ERBB4, ZNF462, ACVR2A, KCNH2, BCL7A, NRBF2, MSRA, EFEMP2, NPC1, E2F3, PPP1CB,
RSRC1, TNKS, CRH, SETD5, ZNF165, ETAA1, FOXP1, C4orf33, BTD, SIM1, SRSF1, RC3H1, OLFM4, TTLL7, PRKAR2A, RPTOR, OLA1, RAB27B, FIBCD1, USP3, C12orf42, AUTS2, PATJ, DCC, SOCS5,
FANCL, CARD11, TMEFF2, KCNJ12, GRP, AFF3, LRFN5, TNRC6A, MC4R, SHISA6, GP2, SYT14, SRSF9, RCN1, EPHA5, TCF4, DCAF7, NSUN3, NRXN3, SEMA3F, ZC3H4, RBM19, RMC1, DDX20, ETV5,
BCKDHB, TAL1, AP3B1, PIK3R3, GTPBP2, CEP120, STOML1, ANKRD31, SLC35E2B, OTOL1, CIPC, IL13RA1, WWP1, EDEM3, EBF2, HEY2, PAX2, ROBO2, FBXL17, UGT8, DLG2, PRMT2IP, SLCO3A1, SGCZ, DIAPH1,
SIGLECL1, AKAP6, TRAF3, CELF2, JADE2, GCKR, CGGBP1, ADPGK, SLC37A1, TRIM29, CDH9, KCTD15, GBE1, CHFR, BCL11B, STK33, LPP, GATB, RCC1L, POU6F1, ANKS1B, GPR61, LMO3, BBX, SEC16B,
KRTAP4-16, NUP88, DIS3L, STAG1, ZIC3, AGAP1, TEF, SCUBE3, PHF13, METTL4, ZNF536, PHF2, PTGES3L-AARSD1, H2AC12, GPR137, CDH20, ASCL4, MPPED2, CCNL1, SLC39A8, CCDC85A, LMX1B, ZBTB7B, PDE1C, ALCAM,
DPH6, TSNARE1, RALY, SLC6A4, PTPRN, PLCH2, HNF4G, LYZL4, HMGA1, NRSN1, PIK3C3, KCNT2, ZNF322, NFIL3, PDSS2, DAXX, ISL1, PCGF5, KLF3, TSKU, RASGRF1, NEGR1, HYDIN, PINX1, CCDC171,
TTLL11, ZFHX4, LAT, SETD2, PRRC2A, ZBTB7C, UBASH3B, PA2G4, SHTN1, IQSEC1, VIRMA, HMGB1, LEO1, OR5V1, ADGRL3, NR2F1, REC114, MDGA2, MST1R, KRTCAP2, SPHKAP, FTO, CHRNE, LUZP1, TPTE2,
CLN3, FSTL5, TMEM182, POU6F2, DGKB, KCND3, AK5, DMD, AIF1, GRID1, ZBTB7A, PIAS4, AR, NFU1, TMOD3, GTF2IRD2B, SYT16, SLIT2, LCORL, GABRB3, ERI1, PDZRN4, TRIM66, NINL, TFAP2D,
EIF5A2, SKAP1, SLC25A37, ASXL3, CACNA2D2, DLG4, UBE2E3, CACNA1C, WDR11, DHX36, CD151, ATP10B, TSHZ2, ASIC2, PABPC4, RARB, HS6ST3, GATA4, HMBS, SLC16A2, TKTL2, RIT2, MLLT10, DNAJC5, AXIN1,
LSAMP, ADCY3, CCND1, RTN4RL1, EPHA3, PRKD1, RBM26, CAMK1G, EPHB1, ABHD17C, ZCCHC7, LRFN2, RTN4, CRTC1, ZMYM2, MAP2K5, SLC17A1, SPARC, TIPARP, RHCG, KMT2A, AGBL4, CADM1, GALC, SIK3,
SETBP1, PCDH7, DNAJB4, LINGO1, CHRDL1, NUDT12, STK24, IGF1R, BAG6, DHODH, MCTP2, TLE3, TOM1L1, ACO1, CTBP2, RHOA, PRMT6, PBX2, RELN, MC3R, RERE, PACRG, BDNF, ANAPC4, TRPS1,
RANBP17, DEFB112, FUBP1, PDE4B, TAFA2, NPIPB6, DACH2, BMAL1, POM121C, FAM182B, NME6, METTL15, ZNF664, SNRPC, RGS12, RABGAP1L, MYO19, PHF21A, ZMIZ2, CADM2, UGT3A2, DNAJC27, TENM2, NECTIN2, ARPP21,
OPCML, CAMKMT, CBLL2, FPGT-TNNI3K, LMOD1, FGF16, FAIM2, MCMDC2, AKT3, RNF103-CHMP3, COBLL1, RGS17, PPARG, KIT, HRH4, PPARD, PREX1, ADH1B, ANTXR2, NAALAD2, MAGI2, TSLIG2, ZEB2, ILRUN, AGER,
HUWE1, KCNMA1, PCDH9, GIPR, SAMD8, DCAF8L2, KLF16, SLITRK6, NEDD1, ZFYVE1, UPK3B, UNC79, CAST, PURG, DAG1, NXPH4, UBE2W, ADCY9, BANK1, BARHL2, CCNE1, SCYL1, LINGO2, CA8, GOLGA2,
ADGRB2, SQOR, YTHDF3, KMT5A, POU3F3, CADPS, IGF2BP1, KANSL1, EDA2R, PTBP2, CADPS2, LARS2, GPRC5B, SNX11, EXOC4, CNNM2, ANAPC7, SCN2A, HLA-DQB1, GPR52, GNPDA2, CPS1, ABCB7, ATP5MF-PTCD1, PCDH18,
LDLRAD4, TUFM, KLC1, BTNL2, TFAP2B, FLT3, ATF7IP, HSD17B12, BNC2, DOCK3, JAKMIP3, ENTPD6, NLGN1, UBAP2, CPNE4, BCL2, HAPLN4, HIP1R, TSC2, ARHGEF6, ESRP1, FREM1, SLC16A7, OPRM1, RNF144B,
CELF1, CENPC, KNTC1, GCNT4, LINC01118, HR, PCCB, CHMP3, ZBTB20, TRIP12, PARD3, MAML3, GALNT10, NIM1K, PCDH17, ETS2, SMARCC1, IQCF3, TMEM18, TMEM35A, POC5, ADK, CCND2, FHIT, PBDC1,
MEF2C, NUDT21, DUSP6, ITSN2, SCAND3, DDC, SHISAL2B, IL12RB1, TMEM219, PLCL1, C6orf15, PRPH2, TTC34, BPTF, SEMA6D, IRX1, PKP4
